Organism: Macaca mulatta
Source: Gene Ontology annotations
Aspect: cellular component
Evidence codes: IBA biological aspect of ancestor; IEA electronic annotation

Genes annotated directly (4):
- TAOK2 (TAO kinase 2): located in, IEA
- COBL (cordon-bleu WH2 repeat protein): is active in, IBA | located in, IEA
- HSP90AA1 (heat shock protein 90 alpha family class A member 1): located in, IEA
- HSP90AB1 (heat shock protein 90 alpha family class B member 1): located in, IEA

GO term: dendritic growth cone
The migrating motile tip of a growing nerve cell dendrite.
Identifier: GO:0044294
Synonyms: dendrite growth cone
Parent terms: is a growth cone; is a dendrite terminus
